encephalitozoonosis
Rattus norvegicus, Rat Genome Database disease ontology annotations

A microsporidiosis that is a zoonotic infectious disease results in disseminated fungal infection in dogs, cats, hamsters, guinea pigs, rats, mice and humans, has material basis in Encephalitozoon cuniculi, has material basis in Encephalitozoon intestinalis or has material basis in Encephalitozoon hellem.

Identifier: DOID:4270
Synonyms: Encephalitozoonoses; infection by Encephalitozoon
Parent terms: is a microsporidiosis
Evidence codes: ISO sequence orthology

Genes annotated directly (1):
- Il21 (interleukin 21): ISO PMID:26597007
